Organism: Homo sapiens
Source: Harmonizome dataset GeneRIF Biological Term Annotations
Set type: biological term
Association: gene-biological term associations from literature-supported statements describing functions of genes
Measurement: association by literature curation

Genes (95):
LEP, MAOA, TREM2, DLX5, HLA-G, IL1R1, PPARA, GDF5, HES5, COMT, ASPN, CDH3, TTR, CD44, VDR, IL13, FLG, COL1A2, BCL2L1, CHGA, EIF4E, VIM, NPHS1, NR3C2, HAND2,
MCFD2, BGLAP, FOXP3, YWHAE, APP, MAPK14, TPH2, COL2A1, BMP2, PKD2, ADORA2A, ESR1, ROR2, ANGPT1, MOG, COMP, ADRA2B, GZMB, SOD2, ARX, SPINK5, TEK, BEST1, PDGFRA, RHOU,
IL1B, TP63, CASP8, AR, MAOB, SUMO1, KL, IL17F, MTHFR, CFH, MIR122, SCN1A, RBFOX1, CDKL5, BSCL2, KIT, HFE, HTR2A, ACE, EIF4EBP1, ALDH1A2, COL10A1, TOR1A, SERPINB4, MECP2,
CNR2, S100A8, TLR3, RUNX2, MTR, ANGPT2, PANK2, ABCC1, IL31, MGP, BCL2, JUN, CXCL12, GUCA1A, S100A9, ESR2, CASP4, MTRR, CP, SLC6A4

Set: hand
The generic name for hand, paw, foot etc (Experimental Factor Ontology, EFO_0000877)
